# intracellular magnesium ion homeostasis

Organism: Macaca mulatta
Source: Gene Ontology annotations
Aspect: biological process
Evidence codes: IEA electronic annotation

A homeostatic process involved in the maintenance of a steady state level of magnesium ions within a cell.

Genes annotated directly (3):
- SLC41A1 (solute carrier family 41 member 1): involved in, IEA
- TRPM7 (transient receptor potential cation channel subfamily M member 7): involved in, IEA
- TMEM94 (transmembrane protein 94): involved in, IEA

Identifier: GO:0010961
Synonyms: cellular magnesium ion homeostasis
Parent terms: is a magnesium ion homeostasis; is a intracellular monoatomic cation homeostasis
